Organism: Mus musculus
Source: Alliance of Genome Resources disease annotations
Evidence codes: IEA electronic annotation; TAS traceable author statement

Associated genes (2):
- Fgfr3 (fibroblast growth factor receptor 3): implicated via orthology, IEA based on FGFR3 (Hsa) | implicated, TAS (Fgfr3<tm4Cxd>) PMID:10861287; TAS (Fgfr3<tm5.1Cxd>) PMID:11181569; TAS (Fgfr3<tm4.1Cxd>) PMID:10861287; 1 more
- Hspg2 (perlecan (heparan sulfate proteoglycan 2)): implicated, TAS (Hspg2<tm1Nid>) PMID:10545953

Shown not to apply (1):
- Fgfr3 : not implicated, TAS (Fgfr3<tm1Cxd>) PMID:9887329

Further genes annotated to more specific terms (1):
- Col2a1 (collagen, type II, alpha 1)

Disease: thanatophoric dysplasia
An osteochondrodysplasia that results in short arms and legs with excess folds of skin.
Identifier: DOID:13481
Synonyms: Thanatophoric Dwarfism; Thanatophoric Dwarfisms; thanatophoric dysplasias; thanatophoric short stature
Parent terms: is a osteochondrodysplasia; is a achondroplasia; is a Infant, Newborn, Diseases; is a Congenital Limb Deformities
Child terms with annotated genes: Torrance type platyspondylic dysplasia (1)
